inositol 1,4,5-trisphosphate-gated calcium channel activity
Xenopus laevis, Gene Ontology annotations

Enables the transmembrane transfer of a calcium ion by a channel that opens when inositol 1,4,5-trisphosphate (IP3) has been bound by the channel complex or one of its constituent parts.

Identifier: GO:0005220
Synonyms: inositol 1,4,5-trisphosphate-sensitive calcium-release channel activity; inositol-1,4,5-trisphosphate receptor activity; InsP3 receptor; IP3 receptor activity
Parent terms: is a intracellularly gated calcium channel activity
Aspect: molecular function
Evidence codes: IEA electronic annotation

Genes annotated directly (2):
- itpr1.L (inositol 1,4,5-trisphosphate receptor type 1 L homeolog): enables, IEA
- itpr1.S (inositol 1,4,5-trisphosphate receptor type 1 S homeolog): enables, IEA
